Ichthyoses
Homo sapiens, Enrichr library DisGeNET

Set type: genes associated with a disease
Resource: https://www.disgenet.org

Genes (90):
- ABCA12 (ATP binding cassette subfamily A member 12)
- ABCA3 (ATP binding cassette subfamily A member 3)
- ABHD5 (abhydrolase domain containing 5, lysophosphatidic acid acyltransferase)
- AHSG (alpha 2-HS glycoprotein)
- ALDH3A2 (aldehyde dehydrogenase 3 family member A2)
- ALOX12B (arachidonate 12-lipoxygenase, 12R type)
- ALOXE3 (arachidonate epidermal lipoxygenase 3)
- AMY2B (amylase alpha 2B)
- ANOS1 (anosmin 1)
- AP1S1 (adaptor related protein complex 1 subunit sigma 1)
- ARSL (arylsulfatase L)
- BRAF (B-Raf proto-oncogene, serine/threonine kinase)
- CASP14 (caspase 14)
- CERS3 (ceramide synthase 3)
- CHKB (choline kinase beta)
- CLDN1 (claudin 1)
- CLDN7 (claudin 7)
- COL4A5 (collagen type IV alpha 5 chain)
- COL7A1 (collagen type VII alpha 1 chain)
- CST6 (cystatin E/M)
- CSTA (cystatin A)
- CYP4F22 (cytochrome P450 family 4 subfamily F member 22)
- DMD (dystrophin)
- DNAJC21 (DnaJ heat shock protein family (Hsp40) member C21)
- DOLK (dolichol kinase)
- EBP (EBP cholestenol delta-isomerase)
- EFL1 (elongation factor like GTPase 1)
- ELOVL4 (ELOVL fatty acid elongase 4)
- ERVK-6 (endogenous retrovirus group K member 6, envelope)
- ERVW-1 (endogenous retrovirus group W member 1, envelope)
- F13A1 (coagulation factor XIII A chain)
- F13B (coagulation factor XIII B chain)
- FERMT1 (FERM domain containing kindlin 1)
- FLG (filaggrin)
- FMR1 (fragile X messenger ribonucleoprotein 1)
- GATA3 (GATA binding protein 3)
- GJB2 (gap junction protein beta 2)
- GJB6 (gap junction protein beta 6)
- GTF2H5 (general transcription factor IIH subunit 5)
- HRAS (HRas proto-oncogene, GTPase)
- HSD17B6 (hydroxysteroid 17-beta dehydrogenase 6)
- ITGB6 (integrin subunit beta 6)
- KRAS (KRas proto-oncogene, GTPase)
- KRT1 (keratin 1)
- KRT10 (keratin 10)
- KRT16 (keratin 16)
- KRT17 (keratin 17)
- KRT2 (keratin 2)
- KRT6A (keratin 6A)
- KRT6B (keratin 6B)
- LBR (lamin B receptor)
- LIPN (lipase family member N)
- LORICRIN (loricrin cornified envelope precursor protein)
- MAP2K1 (mitogen-activated protein kinase kinase 1)
- MAP2K2 (mitogen-activated protein kinase kinase 2)
- MBTPS2 (membrane bound transcription factor peptidase, site 2)
- MDM2 (MDM2 proto-oncogene)
- MSMO1 (methylsterol monooxygenase 1)
- NIPAL4 (NIPA like domain containing 4)
- NRAS (NRAS proto-oncogene, GTPase)
- ORAI1 (ORAI calcium release-activated calcium modulator 1)
- PEX7 (peroxisomal biogenesis factor 7)
- PHGDH (phosphoglycerate dehydrogenase)
- PHYH (phytanoyl-CoA 2-hydroxylase)
- PIGL (phosphatidylinositol glycan anchor biosynthesis class L)
- PNPLA1 (patatin like domain 1, omega-hydroxyceramide transacylase)
- PNPLA2 (patatin like domain 2, triacylglycerol lipase)
- PNPLA6 (patatin like domain 6, lysophospholipase)
- POMP (proteasome maturation protein)
- PSAT1 (phosphoserine aminotransferase 1)
- SBDS (SBDS ribosome maturation factor)
- SLC27A1 (solute carrier family 27 member 1)
- SLC27A4 (solute carrier family 27 member 4)
- SLURP1 (secreted LY6/PLAUR domain containing 1)
- SNAP29 (synaptosome associated protein 29)
- SPINK5 (serine peptidase inhibitor Kazal type 5)
- SRD5A3 (steroid 5 alpha-reductase 3)
- SRP54 (signal recognition particle 54)
- ST14 (ST14 transmembrane serine protease matriptase)
- STIM1 (stromal interaction molecule 1)
- STS (steroid sulfatase)
- SULT2B1 (sulfotransferase family 2B member 1)
- SUMF1 (sulfatase modifying factor 1)
- SUPV3L1 (Suv3 like RNA helicase)
- TGM1 (transglutaminase 1)
- TGM5 (transglutaminase 5)
- TMPRSS6 (transmembrane serine protease 6)
- TXNRD1 (thioredoxin reductase 1)
- VIPAS39 (VPS33B interacting protein, apical-basolateral polarity regulator, spe-39 homolog)
- VPS33B (VPS33B late endosome and lysosome associated)
